Disease: autosomal dominant nonsyndromic deafness 4A
Species: Xenopus tropicalis
Database: Alliance of Genome Resources disease annotations
Description: An autosomal dominant nonsyndromic deafness that is characterized by postlingual onset with flat or gently sloping hearing audioprofiles and has material basis in mutation in the MYH14 gene on chromosome 19q13.33.
Identifier: DOID:0110573
Synonyms: autosomal dominant deafness 4A; AUTOSOMAL DOMINANT NONSYNDROMIC HEARING LOSS 4A; DFNA4A
Parent terms: is a autosomal dominant nonsyndromic deafness
Evidence codes: IEA electronic annotation

Associated genes (4):
- ceacam8l (carcinoembryonic antigen-related cell adhesion molecule 8-like): implicated via orthology, IEA based on Ceacam16 (Mmu)
- LOC100498521 (carcinoembryonic antigen-related cell adhesion molecule 1): implicated via orthology, IEA based on Ceacam16 (Mmu)
- LOC100493774 (myosin-10): implicated via orthology, IEA based on MYH14 (Hsa)
- LOC100493418 (carcinoembryonic antigen-related cell adhesion molecule 8-like): implicated via orthology, IEA based on Ceacam16 (Mmu)
